Organism: Drosophila melanogaster
Source: FlyBase gene groups

Members (3):
- CG10814 (uncharacterized protein)
- CG14630 (uncharacterized protein)
- CG5321 (uncharacterized protein)

Gene group: Gamma-butyrobetaine hydroxylases (GBBH)
Identifier: FBgg0002012
Parent terms: subgroup of 2-oxoglutarate-dependent dioxygenases (OXRPMO2O)
